GO term: S-adenosylmethionine-dependent methyltransferase activity
Species: Candida albicans SC5314
Database: Gene Ontology annotations
Description: Catalysis of the transfer of a methyl group from S-adenosyl-L-methionine to a substrate.
Identifier: GO:0008757
Synonyms: S-adenosyl methionine-dependent methyltransferase activity; SAM-dependent methyltransferase activity
Parent terms: is a methyltransferase activity
Child terms with annotated genes: sterol 24-C-methyltransferase activity (1); phosphatidylethanolamine N-methyltransferase activity (1); protein C-terminal S-isoprenylcysteine carboxyl O-methyltransferase activity (2); uroporphyrin-III C-methyltransferase activity (1); mRNA methyltransferase activity (2); rRNA methyltransferase activity (13); polyprenyldihydroxybenzoate methyltransferase activity (1); arginine N-methyltransferase activity (5); lysine N-methyltransferase activity (14); tRNA (guanine) methyltransferase activity (5); tRNA (adenine) methyltransferase activity (1); tRNA (cytidine) methyltransferase activity (3); protein C-terminal leucine carboxyl O-methyltransferase activity (1); protein-glutamine N-methyltransferase activity (2); RNA cap trimethylguanosine synthase activity (1); N-terminal protein N-methyltransferase activity (1)
Aspect: molecular function
Evidence codes: IBA biological aspect of ancestor; IDA direct assay; IEA electronic annotation

Genes annotated directly (4):
- CAALFM_CR08040WA (S-adenosylmethionine-dependent methyltransferase): enables, IBA
- CRG1 (Crg1p): enables, IDA PMID:24083538
- CAALFM_C109520CA (uncharacterized protein): enables, IEA; IBA
- CAALFM_C303310CA (S-adenosylmethionine-dependent methyltransferase): enables, IBA

Genes annotated directly: enables, IEA (7):
- BUD23 (18S rRNA (guanine1575-N7)-methyltransferase)
- CAALFM_C104910CA (uncharacterized protein)
- CAALFM_C105830WA (uncharacterized protein)
- CAALFM_C110310WA (uncharacterized protein)
- CAALFM_CR04170WA (rRNA (cytosine-C5-)-methyltransferase)
- OPI3 (bifunctional phosphatidyl-N-methylethanolamine N-methyltransferase/phosphatidyl-N-dimethylethanolamine N-methyltransferase)
- TRM9 (tRNA (carboxymethyluridine(34)-5-O)-methyltransferase)

Further genes annotated to more specific terms (50):
SET6, CAALFM_C205520WA, SPB1, TRM1, SET2, CAALFM_C207360WA, CAALFM_C403830WA, CAALFM_C109570WA, HMT1, CAALFM_C307400WA, MET1, SET5, COQ3, CAALFM_CR02030CA, CAALFM_C206480WA, CAALFM_C404810CA, CAALFM_CR10260WA, NOP1, ABP140, CTM1, CAALFM_CR04300WA, RRP8, CAALFM_C404500CA, CAALFM_C203130WA, CAALFM_C505150CA,
CAALFM_CR09310WA, CAALFM_C201650WA, CAALFM_CR08940WA, NEP1, CAALFM_C602250WA, RMS1, SET1, CAALFM_C205080CA, CAALFM_C700490CA, ERG6, CHO2, ABD1, DOT1, CAALFM_C114160WA, CAALFM_CR04150WA, CAALFM_CR06100CA, CAALFM_C200620CA, DIM1, CAALFM_C601130WA, CAALFM_CR07200WA, RMT2, CAALFM_C305860CA, CAALFM_C204820WA, CAALFM_C601120CA, CAALFM_CR08170CA
